GO term: clathrin vesicle coat
Species: Caenorhabditis elegans
Database: Gene Ontology annotations
Description: A clathrin coat found on a vesicle.
Identifier: GO:0030125
Parent terms: is a clathrin coat; is a vesicle coat; part of clathrin-coated vesicle membrane
Child terms with annotated genes: clathrin coat of endocytic vesicle (5); clathrin coat of trans-Golgi network vesicle (9)
Aspect: cellular component
Evidence codes: IBA biological aspect of ancestor

Genes annotated directly: part of, IBA (4):
clic-1, epn-1, ncap-1, rsd-3

Further genes annotated to more specific terms (12):
- apa-2 (AP-2 complex subunit alpha)
- apb-1 (AP complex subunit beta)
- apg-1 (AP-1 complex subunit gamma)
- apm-1 (MHD domain-containing protein)
- aps-1 (AP complex subunit sigma)
- aps-2 (AP complex subunit sigma)
- chc-1 (putative clathrin heavy chain 1)
- dpy-23 (AP-2 complex subunit mu)
- unc-101 (AP-1 complex subunit mu-1-I;MHD domain-containing protein)
- unc-17 (Vesicular acetylcholine transporter unc-17)
- unc-41 (Putative stoned B-like protein)
- Y45G5AM.9 (Aftiphilin clathrin-binding box domain-containing protein;Clathrin_bdg domain-containing protein;Transcription factor)
